Advanced Chronic Liver Disease
Homo sapiens, Harmonizome dataset DisGeNET Gene-Disease Associations

Link: https://www.disgenet.org/browser/0/1/0/C0860197
Set type: disease
Association: gene-disease associations curated from genetic association studies
Measurement: genetic association by data aggregation from genome-wide association and other genetic association studies

Genes (7):
- CCHCR1 (coiled-coil alpha-helical rod protein 1)
- IL6 (interleukin 6)
- MSTN (myostatin)
- NR1H4 (nuclear receptor subfamily 1 group H member 4)
- SELENBP1 (selenium binding protein 1)
- SHBG (sex hormone binding globulin)
- XPR1 (xenotropic and polytropic retrovirus receptor 1)
